negative regulation of Fc-gamma receptor signaling pathway involved in phagocytosis
Canis lupus familiaris, Gene Ontology annotations

Any process that stops, prevents or reduces the frequency, rate or extent of Fc-gamma receptor signaling pathway involved in phagocytosis.

Identifier: GO:1905450
Synonyms: down regulation of Fc gamma receptor-dependent phagocytosis; down regulation of Fc-gamma receptor signaling pathway involved in phagocytosis; down regulation of Fc-gamma receptor signalling pathway involved in phagocytosis; down regulation of Fcgamma receptor-mediated phagocytosis; down regulation of IgG-mediated phagocytosis; down-regulation of Fc gamma receptor-dependent phagocytosis
Parent terms: is a negative regulation of immune system process; is a negative regulation of signal transduction; is a negative regulation of phagocytosis; is a regulation of Fc receptor mediated stimulatory signaling pathway
Regulates: negatively regulates Fc-gamma receptor signaling pathway involved in phagocytosis
Aspect: biological process
Evidence codes: IEA electronic annotation

Genes annotated directly (1):
- APPL1 (adaptor protein, phosphotyrosine interacting with PH domain and leucine zipper 1): involved in, IEA
